Organism: Homo sapiens
Source: Probes & Drugs

Targets (5):
- CYP2C9 (cytochrome P450 family 2 subfamily C member 9): biochemical pActivity 5.69
- CYP2D6 (cytochrome P450 family 2 subfamily D member 6 (gene/pseudogene)): biochemical pActivity 6.7
- CYP3A4 (cytochrome P450 family 3 subfamily A member 4): biochemical pActivity 7.1
- ROCK1 (Rho associated coiled-coil containing protein kinase 1): biochemical pActivity 6.55
- ROCK2 (Rho associated coiled-coil containing protein kinase 2): cellular pActivity 7.43

Compound: PD241154
